GOBP_REGULATION_OF_TOR_SIGNALING
Mus musculus, MSigDB 2026.2.Mm, GO biological process

regulation of TOR signaling

Exact source: GO:0032006

Members (173):
Akt1, Akt1s1, Akt3, Alg13, Araf, Arf5, Armh4, Atm, Atp6ap1, Atp6v0c, Atp6v0d1, Atp6v1a, Atp6v1d, Atp6v1e1, Atxn3, Bmal1, Btrc, C9orf72, Castor1, Castor2, Ccl5, Clec16a, Cryba1, Csnk1a1, Ctns,
Cul1, Cul3, Ddit4, Depdc5, Deptor, Dgkq, Dyrk3, Endog, Ep300, Epm2a, F10, F3, F7, Fam83d, Fbxo9, Flcn, Fnip1, Fnip2, Foxp1, Gabarap, Gas6, Gba1, Gna12, Golph3, Gpat3,
Gpr137, Gpr137b, Gpr137c, Gpr155, Gsk3a, Gsk3b, Hdac3, Hif1a, Htr6, Itfg2, Kdr, Kics2, Klhl22, Kptn, Lamtor1, Lamtor2, Lamtor3, Lamtor4, Lamtor5, Lars1, Lep, Lin28a, Mapk3, Mapkapk5, Mat2a,
Minar1, Mios, Mlst8, Mtm1, Mtor, Nckap1l, Nlk, Nmt1, Npc1, Nprl2, Nprl3, Ogt, Otub1, Otud5, Otud7b, Pdcd6, Peli1, Pih1d1, Pim1, Pip4p1, Pkhd1, Prex1, Prex2, Prkaa1, Prkaa2,
Prkaca, Prkacb, Prmt1, Psenen, Pten, Rbx1, Reln, Rheb, Rhebl1, Rictor, Rnf152, Rnf167, Ros1, Rps6ka1, Rps6kb1, Rptor, Rraga, Rragb, Rragc, Rragd, Samtor, Sar1a, Sar1b, Sec13, Seh1l,
Sesn1, Sesn2, Sesn3, Sh3bp4, Shq1, Sik3, Sirt1, Slc38a9, Slc7a1, Slc7a3, Smcr8, Spaar, Src, Srms, Stambpl1, Sting1, Stk11, Syk, Szt2, Tbc1d7, Tbck, Tbk1, Tmem127, Tnfaip8l1, Trem2,
Tsc1, Tsc2, Tti1, Tulp3, Ube2d1, Ube2n, Ube2w, Ube3a, Ubr1, Ubr2, Usp32, Usp4, Usp7, Usp9x, Vhl, Wac, Wdr24, Wdr59, Xbp1, Ywhag, Ywhaz, Zdhhc3, Zmpste24
